Gene set: STE50
Organism: Saccharomyces cerevisiae
Source: YeastEnrichr library PPI Hubs BioGRID 2018
Set type: interaction partners of the named gene

Genes (101):
MUM2, RHO3, CDC42, STE50, GIN4, NIP100, DPB3, PFD1, ITC1, ARI1, IVY1, LAA1, RCF1, AKL1, MGA1, CTR9, DAD2, CCR4, OPY2, SPC24, STE5, QDR3, RHO5, MPT5, PST2,
DHH1, YAP6, DPB2, BOS1, LAM4, VPS20, SHO1, LRS4, STE11, GYP5, MSH1, PHO4, GIC2, NOP14, SRO9, PUF3, VPS53, VTA1, YCK1, SED5, GIC1, SPC25, RIM4, ATG17, SSA1,
STE4, END3, LPX2, SSA2, KEL2, SPC29, FAR3, EBP2, MYO1, VAB2, REC107, ATP4, MBA1, SNF2, RHB1, SGF29, VAM6, MDM1, BTT1, CRM1, EAF6, VAM7, VAS1, BIL1, YTA7,
ATP7, CCM1, TLG1, LGE1, DSC3, RIM11, SCC2, SPC110, HOG1, MPS3, HSK3, CBK1, CEP3, MRPL50, ENT2, SKN7, NKP2, PSP1, SCD5, MMS22, RHO2, SKS1, GCR1, YTA6, DYN1,
MCM16
